intestinal villus
Mus musculus, Alliance of Genome Resources curated wild-type expression

Identifier: EMAPA:35784
Parent terms: part of small intestine
Child terms with annotated genes: jejunum villus (3); ileum villus (6)
Aspect: anatomical structure

Genes expressed here (97):
- Acvr1 (activin A receptor, type 1): (TS25, RNA in situ) PMID:17299133
- Adgre1 (adhesion G protein-coupled receptor E1): (TS28, immunohistochemistry) PMID:9560474
- Adh1 (alcohol dehydrogenase 1 (class I)): (TS28, RNA in situ) PMID:8892527
- Ager (advanced glycosylation end product-specific receptor): (TS27, immunohistochemistry) PMID:28801574; (TS26, immunohistochemistry) PMID:28801574; 1 more
- Aldh1a1 (aldehyde dehydrogenase family 1, subfamily A1): (TS27, RNA in situ) PMID:11744377; (TS28, RNA in situ) PMID:11744377
- Atoh1 (atonal bHLH transcription factor 1): (TS28, immunohistochemistry) PMID:22185794; (TS28, knock-in reporter) PMID:22185794
- Atp11a (ATPase, class VI, type 11A): (TS28, RNA in situ) PMID:11015572
- Bcl2 (B cell leukemia/lymphoma 2): (TS28, immunohistochemistry) PMID:8030757
- Bmpr2 (bone morphogenetic protein receptor type 2): (TS25, RNA in situ) PMID:17299133
- Cd2ap (CD2-associated protein): (TS25, immunohistochemistry) PMID:18177421
- Cdh1 (cadherin 1): (TS27, immunohistochemistry) PMID:23209569; (TS28, immunohistochemistry) PMID:23209569
- Cdx1 (caudal type homeobox 1): (TS28, immunohistochemistry) PMID:11040183; (TS27, immunohistochemistry) PMID:11040183; 2 more
- Cdx2 (caudal type homeobox 2): (TS26, immunohistochemistry) PMID:11040183; (TS23, immunohistochemistry) PMID:28862703; 5 more
- Clca1 (chloride channel accessory 1): (TS26, immunohistochemistry) PMID:23266329
- Creb3l3 (cAMP responsive element binding protein 3-like 3): (TS28, RNA in situ) PMID:18704925
- Ctnnb1 (catenin beta 1): (TS24, immunohistochemistry) PMID:11834740; (TS28, immunohistochemistry) PMID:23209569; 1 more
- Dclk1 (doublecortin-like kinase 1): (TS28, immunohistochemistry) PMID:22185794
- Desi2 (desumoylating isopeptidase 2): (TS26, immunohistochemistry) PMID:23567336
- Dgkq (diacylglycerol kinase, theta): (TS24, immunohistochemistry) PMID:24079595; (TS26, immunohistochemistry) PMID:24079595
- Dlk2 (delta like non-canonical Notch ligand 2): (TS24, immunohistochemistry) PMID:30888503; (TS24, RNA in situ) PMID:30888503
- Dll4 (delta like canonical Notch ligand 4): (TS26, RNA in situ) PMID:12617809
- E2f1 (E2F transcription factor 1): (TS27, RNA in situ) PMID:8788032; (TS23, RNA in situ) PMID:9149906; 4 more
- E2f2 (E2F transcription factor 2): (TS24, RNA in situ) PMID:9149906; (TS23, RNA in situ) PMID:9149906; 1 more
- E2f3 (E2F transcription factor 3): (TS23, RNA in situ) PMID:9149906; (TS26, RNA in situ) PMID:9149906
- E2f4 (E2F transcription factor 4): (TS26, RNA in situ) PMID:9149906; (TS23, RNA in situ) PMID:9149906
- E2f5 (E2F transcription factor 5): (TS24, RNA in situ) PMID:9149906; (TS26, RNA in situ) PMID:9149906; 1 more
- Edn1 (endothelin 1): (TS26, RNA in situ) PMID:8575440
- Ell (elongation factor RNA polymerase II): (TS28, RNA in situ) PMID:9037066
- Fosl2 (fos-like antigen 2): (TS24, immunohistochemistry) PMID:7700631
- Foxa1 (forkhead box A1): (TS28, immunohistochemistry) PMID:18336786; (TS27, immunohistochemistry) PMID:18336786; 2 more
- Gclc (glutamate-cysteine ligase, catalytic subunit): (TS24, immunohistochemistry) PMID:11933164
- Gclm (glutamate-cysteine ligase, modifier subunit): (TS24, RNA in situ) PMID:11933164
- Gfi1b (growth factor independent 1B): (TS26, knock-in reporter) PMID:22185794; (TS28, knock-in reporter) PMID:22185794
- Gjb2 (gap junction protein, beta 2): (TS26, knock-in reporter) PMID:14686892
- Gpa33 (glycoprotein A33 transmembrane): (TS28, immunohistochemistry) PMID:10960348
- Gpx1 (glutathione peroxidase 1): (TS25, RNA in situ) PMID:15789223
- Gpx3 (glutathione peroxidase 3): (TS24, RNA in situ) PMID:9508085
- Gsn (gelsolin): (TS28, immunohistochemistry) PMID:9819354
- Gucy2c (guanylate cyclase 2c): (TS28, RNA in situ) PMID:8780725
- Hes1 (hes family bHLH transcription factor 1): (TS26, RNA in situ) PMID:12617809
- Hes5 (hes family bHLH transcription factor 5): (TS26, RNA in situ) PMID:12617809; (TS28, RNA in situ) PMID:12617809
- Hes6 (hairy and enhancer of split 6): (TS26, RNA in situ) PMID:12617809
- Hes7 (hes family bHLH transcription factor 7): (TS26, RNA in situ) PMID:12617809
- Hnf4a (hepatic nuclear factor 4, alpha): (TS28, immunohistochemistry) PMID:18803630
- Igf2bp1 (insulin-like growth factor 2 mRNA binding protein 1): (TS27, RNA in situ) PMID:16009965
- Insm1 (insulinoma-associated 1): (TS28, immunohistochemistry) PMID:22185794
- Isx (intestine specific homeobox): (TS28, RNA in situ) PMID:18093975
- Krt8 (keratin 8): (TS24, immunohistochemistry) PMID:23266329
- Lfng (LFNG O-fucosylpeptide 3-beta-N-acetylglucosaminyltransferase): (TS26, RNA in situ) PMID:12617809; (TS28, RNA in situ) PMID:12617809
- Lipa (lipase A, lysosomal acid type): (TS28, RNA in situ) PMID:8725147; (TS28, immunohistochemistry) PMID:8725147
- Magoh (mago homolog, exon junction complex core component): (TS27, RNA in situ) PMID:16009965; (TS28, RT-PCR) PMID:16009965
- Malrd1 (MAM and LDL receptor class A domain containing 1): (TS28, RNA in situ) PMID:23747249
- Mcoln1 (mucolipin 1): (TS27, RNA in situ) PMID:25521295
- Mcoln3 (mucolipin 3): (TS28, immunohistochemistry) PMID:25521295; (TS27, RNA in situ) PMID:25521295
- Med1 (mediator complex subunit 1): (TS28, RNA in situ) PMID:9708794
- Mfng (MFNG O-fucosylpeptide 3-beta-N-acetylglucosaminyltransferase): (TS26, RNA in situ) PMID:12617809
- Mfsd2a (MFSD2 lysolipid transporter A, lysophospholipid): (TS28, knock-in reporter) PMID:29764841
- Mki67 (antigen identified by monoclonal antibody Ki 67): (TS26, immunohistochemistry) PMID:17299133
- Mrc1 (mannose receptor, C type 1): (TS27, immunohistochemistry) PMID:9560474; (TS28, immunohistochemistry) PMID:9560474
- Mxd1 (MAX dimerization protein 1): (TS28, RNA in situ) PMID:7896882; (TS28, RNA in situ) PMID:9519870
- Myh11 (myosin, heavy polypeptide 11, smooth muscle): (TS28, knock-in reporter) PMID:33356387
- Myo7a (myosin VIIA): (TS23, immunohistochemistry) PMID:9278160
- Ncoa1 (nuclear receptor coactivator 1): (TS28, RNA in situ) PMID:9708794
- Notch1 (notch 1): (TS28, RNA in situ) PMID:12617809
- Notch2 (notch 2): (TS26, RNA in situ) PMID:12617809
- Notch3 (notch 3): (TS26, RNA in situ) PMID:12617809; (TS28, RNA in situ) PMID:12617809
- Notch4 (notch 4): (TS28, RNA in situ) PMID:12617809; (TS26, RNA in situ) PMID:12617809
- Nusap1 (nucleolar and spindle associated protein 1): (TS28, immunohistochemistry) PMID:20807801
- Pcdh1 (protocadherin 1): (TS28, RNA in situ) PMID:18729229
- Pcsk5 (proprotein convertase subtilisin/kexin type 5): (TS24, RNA in situ) PMID:8698813
- Pcsk6 (proprotein convertase subtilisin/kexin type 6): (TS24, RNA in situ) PMID:8698813
- Pdgfra (platelet derived growth factor receptor, alpha polypeptide): (TS24, immunohistochemistry) PMID:23266329; (TS28, knock-in reporter) PMID:23499552
- Pkd1 (polycystin 1, transient receptor potential channel interacting): (TS27, immunohistochemistry) PMID:9140045
- Plagl2 (pleiomorphic adenoma gene-like 2): (TS26, knock-in reporter) PMID:17983586; (TS27, immunohistochemistry) PMID:17983586
- Pparg (peroxisome proliferator activated receptor gamma): (TS28, RNA in situ) PMID:9708794
- Ptk6 (PTK6 protein tyrosine kinase 6): (TS28, RNA in situ) PMID:7838533
- Pum1 (pumilio RNA-binding family member 1): (TS28, RT-PCR) PMID:16009965; (TS27, RNA in situ) PMID:16009965
- Qsox1 (quiescin Q6 sulfhydryl oxidase 1): (TS27, immunohistochemistry) PMID:18034316
- Rbm8a2 (RNA binding motif protein 8A2): (TS28, RT-PCR) PMID:16009965; (TS28, RNA in situ) PMID:16009965; 1 more
- Rfng (RFNG O-fucosylpeptide 3-beta-N-acetylglucosaminyltransferase): (TS28, RNA in situ) PMID:12617809
- Saa1 (serum amyloid A 1): (TS28, RNA in situ) PMID:9030885
- Scin (scinderin): (TS28, immunohistochemistry) PMID:9819354
- Scpep1 (serine carboxypeptidase 1): (TS28, immunohistochemistry) PMID:16461364
- Sinhcaf (SIN3-HDAC complex associated factor): (TS25, RNA in situ) PMID:30070635
- Sis (sucrase isomaltase): (TS28, RNA in situ) PMID:16009965; (TS28, immunohistochemistry) PMID:28860595; 1 more
- Slc31a1 (solute carrier family 31, member 1): (TS28, RNA in situ) PMID:11391004
- Slc39a1 (solute carrier family 39 (zinc transporter), member 1): (TS25, RNA in situ) PMID:10610721
- Slc39a4 (solute carrier family 39 (zinc transporter), member 4): (TS25, immunohistochemistry) PMID:16682017; (TS27, immunohistochemistry) PMID:16682017
- Slc52a3 (solute carrier protein family 52, member 3): (TS28, immunohistochemistry) PMID:26976849
- Spire2 (spire type actin nucleation factor 2): (TS28, RNA in situ) PMID:20723621
- Stau1 (staufen double-stranded RNA binding protein 1): (TS28, RT-PCR) PMID:16009965; (TS28, RNA in situ) PMID:16009965; 1 more
- Stc1 (stanniocalcin 1): (TS28, RNA in situ) PMID:11897801
- Tfdp1 (transcription factor Dp 1): (TS27, RNA in situ) PMID:8788032; (TS24, RNA in situ) PMID:8788032; 5 more
- Thbd (thrombomodulin): (TS24, immunohistochemistry) PMID:28306049; (TS28, immunohistochemistry) PMID:28306049; 3 more
- Tjp1 (tight junction protein 1): (TS24, immunohistochemistry) PMID:42649200
- Tmprss15 (transmembrane protease, serine 15): (TS28, RNA in situ) PMID:9486188
- Vcam1 (vascular cell adhesion molecule 1): (TS28, immunohistochemistry) PMID:7526952

Further genes annotated to more specific terms (5):
Pglyrp4, Fgf15, Reg1, Cdh4, Dip2a
